GPR161
Homo sapiens, miEAA, miRTarBase mature

microRNAs (22):
hsa-miR-4638-5p, hsa-miR-301a-3p, hsa-miR-3652, hsa-miR-6812-3p, hsa-miR-744-3p, hsa-miR-3666, hsa-miR-122-5p, hsa-miR-6501-5p, hsa-miR-4634, hsa-miR-3135b, hsa-miR-130b-3p, hsa-miR-4295, hsa-miR-4423-5p, hsa-miR-4430, hsa-miR-106a-3p, hsa-miR-124-3p, hsa-miR-301b-3p, hsa-miR-454-3p, hsa-miR-1307-3p, hsa-miR-504-3p, hsa-miR-130a-3p, hsa-miR-652-3p
